Organism: Danio rerio
Source: FishEnrichr library GO Biological Process 2018
Set type: genes annotated to a Gene Ontology biological process

Genes (13):
shank1, zgc:110006, fxr2, arf6a, arhgap44b, shank2b, shank3b, si:ch211-114m9, si:ch1073-450f2, fmr1, fxr1, llph, shank3a

Gene list: regulation of dendritic spine development (GO:0060998)
